Organism: Homo sapiens
Source: Harmonizome dataset GeneRIF Biological Term Annotations
Set type: biological term
Association: gene-biological term associations from literature-supported statements describing functions of genes
Measurement: association by literature curation

Genes (13):
VWF TGM2 ADIPOQ HLA-G SLC26A5 NFKB1 BEST1 HIF1A APOBEC3G VKORC1 GEMIN2 MLANA CASP3

Gene set: multimer
